Organism: Rattus norvegicus
Source: miEAA, GO Annotations indirect mature

microRNAs (14):
- rno-let-7a-5p
- rno-miR-129-5p
- rno-miR-378a-5p
- rno-let-7d-3p
- rno-let-7c-5p
- rno-miR-185-5p
- rno-miR-378a-3p
- rno-miR-223-3p
- rno-miR-382-5p
- rno-let-7b-5p
- rno-let-7i-5p
- rno-miR-92a-3p
- rno-miR-320-3p
- rno-miR-138-5p

microRNA set: structural constituent of cytoskeleton (GO:0005200)
